Organism: Homo sapiens
Source: Harmonizome dataset Reactome Pathways 2024
Set type: pathway
Association: protein-pathway associations from curated pathways
Measurement: association by literature curation

Genes (78):
- ABCC8 (ATP binding cassette subfamily C member 8)
- ACSL3 (acyl-CoA synthetase long chain family member 3)
- ACSL4 (acyl-CoA synthetase long chain family member 4)
- ADCY5 (adenylate cyclase 5)
- ADCY6 (adenylate cyclase 6)
- ADCY8 (adenylate cyclase 8)
- ADRA2A (adrenoceptor alpha 2A)
- ADRA2C (adrenoceptor alpha 2C)
- AHCYL1 (adenosylhomocysteinase like 1)
- AKAP5 (A-kinase anchoring protein 5)
- CACNA1A (calcium voltage-gated channel subunit alpha1 A)
- CACNA1C (calcium voltage-gated channel subunit alpha1 C)
- CACNA1D (calcium voltage-gated channel subunit alpha1 D)
- CACNA1E (calcium voltage-gated channel subunit alpha1 E)
- CACNA2D2 (calcium voltage-gated channel auxiliary subunit alpha2delta 2)
- CACNB2 (calcium voltage-gated channel auxiliary subunit beta 2)
- CACNB3 (calcium voltage-gated channel auxiliary subunit beta 3)
- CD36 (CD36 molecule (CD36 blood group))
- CHRM3 (cholinergic receptor muscarinic 3)
- FFAR1 (free fatty acid receptor 1)
- GCG (glucagon)
- GLP1R (glucagon like peptide 1 receptor)
- GNA11 (G protein subunit alpha 11)
- GNA14 (G protein subunit alpha 14)
- GNA15 (G protein subunit alpha 15)
- GNAI1 (G protein subunit alpha i1)
- GNAI2 (G protein subunit alpha i2)
- GNAQ (G protein subunit alpha q)
- GNAS (GNAS complex locus)
- GNB1 (G protein subunit beta 1)
- GNB2 (G protein subunit beta 2)
- GNB3 (G protein subunit beta 3)
- GNB4 (G protein subunit beta 4)
- GNB5 (G protein subunit beta 5)
- GNG10 (G protein subunit gamma 10)
- GNG11 (G protein subunit gamma 11)
- GNG12 (G protein subunit gamma 12)
- GNG13 (G protein subunit gamma 13)
- GNG2 (G protein subunit gamma 2)
- GNG3 (G protein subunit gamma 3)
- GNG4 (G protein subunit gamma 4)
- GNG5 (G protein subunit gamma 5)
- GNG7 (G protein subunit gamma 7)
- GNG8 (G protein subunit gamma 8)
- GNGT1 (G protein subunit gamma transducin 1)
- GNGT2 (G protein subunit gamma transducin 2)
- INS (insulin)
- IQGAP1 (IQ motif containing GTPase activating protein 1)
- ITPR1 (inositol 1,4,5-trisphosphate receptor type 1)
- ITPR2 (inositol 1,4,5-trisphosphate receptor type 2)
- ITPR3 (inositol 1,4,5-trisphosphate receptor type 3)
- KCNB1 (potassium voltage-gated channel subfamily B member 1)
- KCNC2 (potassium voltage-gated channel subfamily C member 2)
- KCNG2 (potassium voltage-gated channel modifier subfamily G member 2)
- KCNJ11 (potassium inwardly rectifying channel subfamily J member 11)
- KCNS3 (potassium voltage-gated channel modifier subfamily S member 3)
- MARCKS (myristoylated alanine rich protein kinase C substrate)
- PLCB1 (phospholipase C beta 1)
- PLCB2 (phospholipase C beta 2)
- PLCB3 (phospholipase C beta 3)
- PRKACA (protein kinase cAMP-activated catalytic subunit alpha)
- PRKACB (protein kinase cAMP-activated catalytic subunit beta)
- PRKACG (protein kinase cAMP-activated catalytic subunit gamma)
- PRKAR1A (protein kinase cAMP-dependent type I regulatory subunit alpha)
- PRKAR1B (protein kinase cAMP-dependent type I regulatory subunit beta)
- PRKAR2A (protein kinase cAMP-dependent type II regulatory subunit alpha)
- PRKAR2B (protein kinase cAMP-dependent type II regulatory subunit beta)
- PRKCA (protein kinase C alpha)
- RAP1A (RAP1A, member of RAS oncogene family)
- RAPGEF3 (Rap guanine nucleotide exchange factor 3)
- RAPGEF4 (Rap guanine nucleotide exchange factor 4)
- SLC2A1 (solute carrier family 2 member 1)
- SLC2A2 (solute carrier family 2 member 2)
- SNAP25 (synaptosome associated protein 25)
- STX1A (syntaxin 1A)
- STXBP1 (syntaxin binding protein 1)
- SYT5 (synaptotagmin 5)
- VAMP2 (vesicle associated membrane protein 2)

Gene list: Regulation of insulin secretion
Any process that modulates the frequency, rate or extent of the regulated release of insulin. (Gene Ontology, GO_0050796)
Link: https://reactome.org/PathwayBrowser/#/R-HSA-422356
